mesenchymal to epithelial transition
Mus musculus, Gene Ontology annotations

A transition where a mesenchymal cell establishes apical/basolateral polarity, forms intercellular adhesive junctions, synthesizes basement membrane components and becomes an epithelial cell.

Identifier: GO:0060231
Synonyms: epithelial cell differentiation from mesenchymal cell; mesenchymal-epithelial transition
Parent terms: is a epithelial cell differentiation
Child terms with annotated genes: mesenchymal to epithelial transition involved in metanephros morphogenesis (7)
Aspect: biological process
Evidence codes: IEA electronic annotation; IMP mutant phenotype; ISO sequence orthology; ISS sequence or structural similarity

Genes annotated directly (11):
- Dsg2 (desmoglein 2): involved in, ISS; IEA; ISO
- Tcf15 (transcription factor 15): acts upstream of or within, IMP (occurs in trunk somite) PMID:24038871
- Smo (smoothened, frizzled class receptor): involved in, ISO; IEA
- Wt1 (WT1 transcription factor): involved in, IMP PMID:8395349; IMP PMID:9927198
- Dspp (dentin sialophosphoprotein): acts upstream of or within, IMP PMID:16937369
- Wnt4 (WNT family member 4): acts upstream of or within, IMP (occurs in nephrogenic zone) PMID:21295565; IMP (occurs in metanephros) PMID:7990960
- Fzd7 (frizzled class receptor 7): involved in, ISO
- Gata3 (GATA binding protein 3): involved in, ISS; IEA; ISO
- Pax2 (paired box 2): acts upstream of or within, IMP (occurs in mesonephric tubule) PMID:8575306; IMP (occurs in metanephros) PMID:8575306
- Pelo (pelota mRNA surveillance and ribosome rescue factor): acts upstream of or within, IMP PMID:24835669
- Ctnnb1 (catenin beta 1): involved in, ISS; IEA; ISO

Further genes annotated to more specific terms (5):
Gdnf, Grem1, Pax8, Sall1, Six2
